developmental and epileptic encephalopathy 99
Homo sapiens, GenCC gene-disease validity submissions

Identifier: MONDO:0030473

Genes (1):
- ATP1A3 (ATPase Na+/K+ transporting subunit alpha 3): strong (autosomal dominant, Ambry Genetics); strong (autosomal dominant, Labcorp Genetics (formerly Invitae)) PMID:24336169 PMID:25656163
